polycystic liver disease 4
Drosophila melanogaster, Alliance of Genome Resources disease annotations

A liver disease characterized by adult-onset of liver cysts arising from the bile duct epithelium that has material basis in heterozygous mutation in the LRP5 gene on chromosome 11q13.

Identifier: DOID:0060977
Synonyms: PCLD4; polycystic liver disease 4 with or without kidney cysts
Parent terms: is a polycystic liver disease
Evidence codes: IEA electronic annotation

Associated genes (1):
- arr (arrow): implicated via orthology, IEA based on LRP5 (Hsa)
